Organism: Homo sapiens
Source: Enrichr library Rare Diseases AutoRIF ARCHS4 Predictions
Set type: genes associated with a disease
Resource: https://amp.pharm.mssm.edu/geneshot/

Genes (200):
ABCC1, ABCD1, ACSL1, AGPAT3, AKT1, AMPD3, ANAPC2, ANO6, ANPEP, ANXA11, ANXA6, AP5B1, APH1A, ARAP1, ARHGAP31, ARHGEF11, ARHGEF2, ATP13A3, BCL3, C1QC, CAPZB, CD4, CD68, CEBPB, CHMP4B,
CHPF2, CLCN7, CMTR1, CREG1, CSF1R, CTDSP1, CTSA, CTSB, CTSZ, DHX58, DLST, DNASE1L1, DNM2, DRAM1, EHBP1L1, EHD1, EHD4, ELF4, ELL, EMILIN2, ENG, ESRRA, FAM120A, FBRS, FCGRT,
FLII, FLVCR2, FOSL2, FURIN, GAA, GAK, GNAI2, GNS, GRAMD1A, GRINA, GRN, H6PD, HCK, HELZ2, HEXB, ICAM1, IFNGR2, IGF2R, IL10RA, IL13RA1, IL4R, INF2, INPPL1, ISY1-RAB43, KCNQ1,
KHNYN, KLF13, LAMP1, LAP3, LASP1, LGALS9, LILRB2, LILRB4, LRP1, LRP10, MAN2B1, MAPKAPK2, METRNL, MGAT1, MGAT4B, MINK1, MOB3C, MOGS, MVP, MYH9, MYO9B, N4BP1, NAGLU, NDST1, NFKB1,
NFKB2, NINJ1, NOP9, NOTCH2, NPLOC4, NUCB1, OGDH, OGFR, OSCAR, PACSIN2, PARP10, PFKFB3, PHRF1, PICALM, PIK3R5, PILRA, PIM3, PLAUR, PLEKHM2, PLEKHO2, PLXNB2, PLXND1, PML, PNPLA6, PPARD,
PPP1R12C, PPP1R18, PRKCD, PSAP, PTPN1, RAB35, RAB5C, RAPGEF1, RELB, RIPK1, RNF19B, RRBP1, RXRA, SBNO2, SDF4, SEC61A1, SECTM1, SEPTIN9, SH3BP1, SIGLEC1, SIRPA, SLC12A4, SLC15A3, SLC16A3, SLC38A10,
SNX9, SPHK1, SPSB1, SQOR, SRC, STAT3, STAT6, STK40, SUPT6H, SZRD1, TAOK2, TAP1, TBC1D2B, TCIRG1, TEP1, TFE3, TGFB1, TGFBR2, TGOLN2, TICAM1, TLN1, TLR2, TMBIM1, TMEM127, TMEM259,
TMEM63B, TNFAIP2, TNFRSF14, TNFRSF1A, TNFRSF1B, TNIP1, TNS3, TOM1, TPCN1, TRAF1, TRAPPC10, TRIM25, TRIP10, TYMP, UNC93B1, UPF1, USF2, VASP, WDR1, WDR81, ZC3H12A, ZDHHC5, ZNF710, ZSWIM8, ZYX

Gene set: Ollier disease
